Transcription factor: KDM4C (lysine demethylase 4C)
Species: Homo sapiens
Database: TFLink, small-scale evidence

Targets (1):
- JAG1 (jagged canonical Notch ligand 1): chromatin immunoprecipitation assay, inferred by curator [GTRD, ReMap, TRRUST]; PMID 23698634, 29087512, 29126285, 27924024
